NuRD complex (GO:0016581)
Caenorhabditis elegans, WormEnrichr library GO Cellular Component AutoRIF

Set type: genes linked to the term through PubMed papers that mention both

Genes (54):
aak-2 ceh-18 ceh-20 chd-3 cya-2 daf-16 drd-5 egl-18 egl-27 glh-1 glh-4 hda-2 hda-3 hmg-1.2 hpl-2 kri-1 lag-2 let-418 let-60 lin-1 lin-12 lin-13 lin-15A lin-26 lin-3
lin-35 lin-37 lin-39 lin-40 lin-53 lin-54 lin-56 lin-61 lin-8 lin-9 lsd-1 mbtr-1 mep-1 mes-4 nurf-1 pha-4 pie-1 rba-1 ref-2 ruvb-2 set-6 sir-2.1 skn-1 smo-1 spr-5
tam-1 tcer-1 ubc-9 xnp-1
